# Pericyte, Liver, Hepatocellular Cancer

Organism: Mus musculus
Source: CellMarker 2.0
Tissue: Liver
Condition: Hepatocellular Cancer

Marker genes (1):
- α-SMA: experiment (PMID 33307155)

Cell Ontology: CL:0000669
Papers: Inhibition of glycolytic activator PFKFB3 suppresses tumor growth and induces tumor vessel normalization in hepatocellular carcinoma. Cancer letters 2020 (PMID 33307155)
